# Functioning pancreatic endocrine tumor

Organism: Homo sapiens
Source: Enrichr library Rare Diseases AutoRIF Gene Lists
Set type: genes associated with a disease
Resource: https://amp.pharm.mssm.edu/geneshot/

Genes (105):
- SSTR2 (somatostatin receptor 2)
- ATRX (ATRX chromatin remodeler)
- VHL (von Hippel-Lindau tumor suppressor)
- SCT (secretin)
- NMB (neuromedin B)
- GAN (gigaxonin)
- LOX (lysyl oxidase)
- KIT (KIT proto-oncogene, receptor tyrosine kinase)
- MARCO (macrophage receptor with collagenous structure)
- PCNA (proliferating cell nuclear antigen)
- LSM1 (LSM1 homolog, mRNA degradation associated)
- GSK3B (glycogen synthase kinase 3 beta)
- IK (IK cytokine)
- INS (insulin)
- PTHLH (parathyroid hormone like hormone)
- CCNB1 (cyclin B1)
- SERPINA10 (serpin family A member 10)
- NODAL (nodal growth differentiation factor)
- SMS (spermine synthase)
- MTOR (mechanistic target of rapamycin kinase)
- FAS (Fas cell surface death receptor)
- CEACAM5 (CEA cell adhesion molecule 5)
- NOG (noggin)
- PTS (6-pyruvoyltetrahydropterin synthase)
- CD44 (CD44 molecule (IN blood group))
- CASP8 (caspase 8)
- DMD (dystrophin)
- CDH1 (cadherin 1)
- BIN1 (bridging integrator 1)
- GHRH (growth hormone releasing hormone)
- AVP (arginine vasopressin)
- CHGA (chromogranin A)
- UCHL1 (ubiquitin C-terminal hydrolase L1)
- MSN (moesin)
- PRKAR1A (protein kinase cAMP-dependent type I regulatory subunit alpha)
- IGF2 (insulin like growth factor 2)
- INHA (inhibin subunit alpha)
- SSTR3 (somatostatin receptor 3)
- INS-IGF2 (INS-IGF2 readthrough)
- SOX17 (SRY-box transcription factor 17)
- PDGFRB (platelet derived growth factor receptor beta)
- TRH (thyrotropin releasing hormone)
- CCK (cholecystokinin)
- SQSTM1 (sequestosome 1)
- DAO (D-amino acid oxidase)
- TRIM33 (tripartite motif containing 33)
- BIRC5 (baculoviral IAP repeat containing 5)
- BRCA2 (BRCA2 DNA repair associated)
- CDK6 (cyclin dependent kinase 6)
- IAPP (islet amyloid polypeptide)
- TDG (thymine DNA glycosylase)
- SST (somatostatin)
- CDKN1B (cyclin dependent kinase inhibitor 1B)
- FRY (FRY microtubule binding protein)
- SSTR5 (somatostatin receptor 5)
- GCGR (glucagon receptor)
- CD68 (CD68 molecule)
- MIB1 (MIB E3 ubiquitin protein ligase 1)
- PTF1A (pancreas associated transcription factor 1a)
- CDKN2C (cyclin dependent kinase inhibitor 2C)
- TYR (tyrosinase)
- MAL (mal, T cell differentiation protein (MAL blood group))
- ATM (ATM serine/threonine kinase)
- PDX1 (pancreatic and duodenal homeobox 1)
- DAXX (death domain associated protein)
- RASSF1 (Ras association domain family member 1)
- VIP (vasoactive intestinal peptide)
- PTH (parathyroid hormone)
- CDX2 (caudal type homeobox 2)
- REN (renin)
- CDKN2A (cyclin dependent kinase inhibitor 2A)
- MUTYH (mutY DNA glycosylase)
- DPT (dermatopontin)
- MDM2 (MDM2 proto-oncogene)
- SSTR4 (somatostatin receptor 4)
- PKD2 (polycystin 2, transient receptor potential cation channel)
- POMC (proopiomelanocortin)
- MKI67 (marker of proliferation Ki-67)
- KRAS (KRas proto-oncogene, GTPase)
- ADCYAP1 (adenylate cyclase activating polypeptide 1)
- SSTR1 (somatostatin receptor 1)
- HBA1 (hemoglobin subunit alpha 1)
- SOX2 (SRY-box transcription factor 2)
- PRL (prolactin)
- MEN1 (menin 1)
- ARC (activity regulated cytoskeleton associated protein)
- NKX6-1 (NK6 homeobox 1)
- ENY2 (ENY2 transcription and export complex 2 subunit)
- BST2 (bone marrow stromal cell antigen 2)
- RB1 (RB transcriptional corepressor 1)
- CA2 (carbonic anhydrase 2)
- SCD (stearoyl-CoA desaturase)
- LCK (LCK proto-oncogene, Src family tyrosine kinase)
- PTGS2 (prostaglandin-endoperoxide synthase 2)
- CD99 (CD99 molecule (Xg blood group))
- MYC (MYC proto-oncogene, bHLH transcription factor)
- VBP1 (VHL binding protein 1)
- CGA (glycoprotein hormones, alpha polypeptide)
- PGP (phosphoglycolate phosphatase)
- FOXA2 (forkhead box A2)
- MNX1 (motor neuron and pancreas homeobox 1)
- TCN2 (transcobalamin 2)
- GEM (GTP binding protein overexpressed in skeletal muscle)
- SMAD4 (SMAD family member 4)
- SCG5 (secretogranin V)
